Organism: Homo sapiens
Source: DSigDB
Evidence: approved drug, PubChem bioassay activity

Targets (10):
- ACHE (acetylcholinesterase (Yt blood group)): IC50 1.827 uM
- ADRA2C (adrenoceptor alpha 2C): IC50 3.171 uM
- CHRM4 (cholinergic receptor muscarinic 4): IC50 1.556 uM
- MMP1 (matrix metallopeptidase 1): IC50 6.06 uM
- SLC22A1 (solute carrier family 22 member 1): IC50 20.8 uM
- SLC22A2 (solute carrier family 22 member 2): IC50 2.7 uM
- SLC47A1 (solute carrier family 47 member 1): IC50 2.1 uM; IC50 4.3 uM; IC50 7.9 uM
- SLC47A2 (solute carrier family 47 member 2): IC50 7.9 uM
- TDP1 (tyrosyl-DNA phosphodiesterase 1): Potency 1.7783 uM; Potency 3.1623 uM
- TOP1 (DNA topoisomerase I)

Compound: irinotecan
